Disease: Addison's disease
Species: Mus musculus
Database: Alliance of Genome Resources disease annotations
Description: An adrenal cortical hypofunction that is characterized by insufficient steroid hormone production by the adrenal glands.
Identifier: DOID:13774
Synonyms: Addison disease; Addison disease, chronic adrenal insufficiency; Addisons disease; adrenal aplasia; adrenal hypoplasia; familial hypoadrenocorticism
Parent terms: is a adrenal cortical hypofunction; is a autoimmune disease; is a Adrenal Insufficiency
Evidence codes: IEA electronic annotation

Associated genes (6):
- Clec16a (C-type lectin domain family 16, member A): implicated via orthology, IEA based on CLEC16A (Hsa)
- Ptpn22 (protein tyrosine phosphatase, non-receptor type 22 (lymphoid)): implicated via orthology, IEA based on PTPN22 (Hsa)
- Ciita (class II transactivator): implicated via orthology, IEA based on CIITA (Hsa)
- H2-Eb1 (histocompatibility 2, class II antigen E beta): implicated via orthology, IEA based on HLA-DRB1 (Hsa)
- H2-Eb2 (histocompatibility 2, class II antigen E beta2): implicated via orthology, IEA based on HLA-DRB1 (Hsa)
- H2-Ab1 (histocompatibility 2, class II antigen A, beta 1): implicated via orthology, IEA based on HLA-DQB1 (Hsa)
